Structure: embryonic dorsal epidermis (part 3 of 3)
Species: Drosophila melanogaster
Database: Alliance of Genome Resources curated wild-type expression
Description: Epidermis of the dorsal region of the embryo.
Identifier: FBbt:00005744
Parent terms: is a epidermis; is a dorsal ectoderm derivative; part of embryonic epidermis
Child terms with annotated genes: embryonic leading edge cell (40)

Genes expressed here, continued:
- CG31523: (embryonic stage 14, RNA in situ); (embryonic stage 13, RNA in situ); 2 more
- NC2beta: (embryonic stage 14, RNA in situ); (embryonic stage 15, RNA in situ); 2 more
- pnr: (embryonic stage 15, RNA in situ); (embryonic stage 13, RNA in situ); 2 more
- p115: (embryonic stage 14, RNA in situ); (embryonic stage 16, RNA in situ); 2 more
- ci: (embryonic stage 16, RNA in situ); (embryonic stage 13, RNA in situ); 2 more
- bowl: (embryonic stage 15, RNA in situ); (embryonic stage 13, RNA in situ); 2 more
- TwdlB (TweedleB): (embryonic stage 15, RNA in situ); (embryonic stage 16, RNA in situ); 2 more
- Ama: (embryonic stage 14, RNA in situ); (embryonic stage 15, RNA in situ); 2 more
- Cpr78Cb: (embryonic stage 16, RNA in situ); (embryonic stage 14, RNA in situ); 2 more
- knrl: (embryonic stage 15, RNA in situ); (embryonic stage 16, RNA in situ); 2 more
- Tsp: (embryonic stage 16, RNA in situ); (embryonic stage 15, RNA in situ); 2 more
- Pex11c: (embryonic stage 16, RNA in situ); (embryonic stage 15, RNA in situ); 2 more
- toc: (embryonic stage 16, RNA in situ); (embryonic stage 15, RNA in situ); 2 more
- CG32486: (embryonic stage 14, RNA in situ); (embryonic stage 15, RNA in situ); 2 more
- CG32473: (embryonic stage 13, RNA in situ); (embryonic stage 16, RNA in situ); 2 more
- ich: (embryonic stage 14, RNA in situ); (embryonic stage 15, RNA in situ); 2 more
- Pdk1: (embryonic stage 16, RNA in situ); (embryonic stage 13, RNA in situ); 2 more
- CG7173: (embryonic stage 13, RNA in situ); (embryonic stage 14, RNA in situ); 2 more
- Spn43Aa: (embryonic stage 15, RNA in situ); (embryonic stage 14, RNA in situ); 2 more
- CG4702: (embryonic stage 15, RNA in situ); (embryonic stage 13, RNA in situ); 2 more
- CG1648: (embryonic stage 14, RNA in situ); (embryonic stage 15, RNA in situ); 2 more
- p130CAS: (embryonic stage 15, RNA in situ); (embryonic stage 16, RNA in situ); 2 more
- CtsL2: (embryonic stage 16, RNA in situ); (embryonic stage 13, RNA in situ); 2 more
- Sec61beta: (embryonic stage 15, RNA in situ); (embryonic stage 13, RNA in situ); 2 more
- Ubx: (embryonic stage, in situ reporter) PMID:1356761
- egl: (embryonic stage 13, RNA in situ); (embryonic stage 15, RNA in situ); 2 more
- CG15282: (embryonic stage 14, RNA in situ); (embryonic stage 16, RNA in situ); 2 more
- CG31675: (embryonic stage 14, RNA in situ); (embryonic stage 13, RNA in situ); 2 more
- CG11200: (embryonic stage 16, RNA in situ); (embryonic stage 13, RNA in situ); 2 more
- sdt: (embryonic stage 15, RNA in situ); (embryonic stage 13, RNA in situ); 2 more
- Cpr51A: (embryonic stage 14, RNA in situ); (embryonic stage 16, RNA in situ); 2 more
- prc: (embryonic stage 13, RNA in situ); (embryonic stage 14, RNA in situ); 2 more
- fng: (embryonic stage 13, RNA in situ); (embryonic stage 14, RNA in situ); 2 more
- ImpE2: (embryonic stage 16, RNA in situ); (embryonic stage 13, RNA in situ); 2 more
- Tmem214: (embryonic stage 15, RNA in situ); (embryonic stage 13, RNA in situ); 2 more
- CG15239: (embryonic stage 15, RNA in situ); (embryonic stage 16, RNA in situ); 2 more
- jagn: (embryonic stage 13, RNA in situ); (embryonic stage 15, RNA in situ); 2 more
- step (steppke): (embryonic stage 15, RNA in situ); (embryonic stage 14, RNA in situ); 2 more
- Obp56a: (embryonic stage 14, RNA in situ); (embryonic stage 16, RNA in situ); 2 more
- CG31038: (embryonic stage 16, RNA in situ); (embryonic stage 15, RNA in situ); 2 more
- Pura: (embryonic stage 14, RNA in situ); (embryonic stage 16, RNA in situ); 2 more
- smash: (embryonic stage 14, RNA in situ); (embryonic stage 15, RNA in situ); 2 more
- CG30427: (embryonic stage 15, RNA in situ); (embryonic stage 16, RNA in situ); 2 more
- CG14960: (embryonic stage 15, RNA in situ); (embryonic stage 14, RNA in situ); 2 more
- CG17600: (embryonic stage 13, RNA in situ); (embryonic stage 14, RNA in situ); 2 more
- CG10939: (embryonic stage 13, RNA in situ); (embryonic stage 16, RNA in situ); 2 more
- Xrp1: (embryonic stage 16, RNA in situ); (embryonic stage 14, RNA in situ); 2 more
- CG17724: (embryonic stage 13, RNA in situ); (embryonic stage 14, RNA in situ); 2 more
- toe: (embryonic stage 14, RNA in situ); (embryonic stage 15, RNA in situ); 2 more
- bou: (embryonic stage 13, RNA in situ); (embryonic stage 16, RNA in situ); 2 more
- zip: (embryonic stage 13, RNA in situ) PMID:18816840
- AsnRS-m: (embryonic stage 14, RNA in situ); (embryonic stage 13, RNA in situ); 2 more
- Glut4EF: (embryonic stage 13, RNA in situ); (embryonic stage 14, RNA in situ); 2 more
- slbo: (embryonic stage 14, RNA in situ); (embryonic stage 13, RNA in situ); 2 more
- CG13698: (embryonic stage 16, RNA in situ); (embryonic stage 14, RNA in situ); 2 more
- CG10211: (embryonic stage 13, RNA in situ); (embryonic stage 15, RNA in situ); 2 more
- Vajk4: (embryonic stage 13, RNA in situ); (embryonic stage 15, RNA in situ); 2 more
- Gli: (embryonic stage 14, RNA in situ); (embryonic stage 15, RNA in situ); 2 more
- chrb: (embryonic stage 16, RNA in situ); (embryonic stage 13, RNA in situ); 2 more
- Vps24: (embryonic stage 14, RNA in situ); (embryonic stage 15, RNA in situ); 2 more
- loco: (embryonic stage 16, RNA in situ); (embryonic stage 14, RNA in situ); 2 more
- CG14626: (embryonic stage 13, RNA in situ); (embryonic stage 15, RNA in situ); 2 more
- Act5C: (embryonic stage 13, RNA in situ); (embryonic stage 16, RNA in situ); 2 more
- qua: (embryonic stage 13, RNA in situ); (embryonic stage 14, RNA in situ); 3 more
- CG1368: (embryonic stage 15, RNA in situ); (embryonic stage 13, RNA in situ); 2 more
- Cpr67Fa1: (embryonic stage 13, RNA in situ); (embryonic stage 16, RNA in situ); 2 more
- AOX1: (embryonic stage 16, RNA in situ); (embryonic stage 15, RNA in situ); 2 more
- CG30440: (embryonic stage 15, RNA in situ); (embryonic stage 14, RNA in situ); 2 more
- Alp1: (embryonic stage 14, RNA in situ); (embryonic stage 13, RNA in situ); 2 more
- Lrt: (embryonic stage 14, RNA in situ); (embryonic stage 15, RNA in situ); 2 more
- CG2765: (embryonic stage 13, RNA in situ); (embryonic stage 16, RNA in situ); 2 more
- Fas3: (embryonic stage 13, RNA in situ); (embryonic stage 15, RNA in situ); 2 more
- Coop: (embryonic stage 13, RNA in situ); (embryonic stage 14, RNA in situ); 2 more
- l(1)G0320: (embryonic stage 16, RNA in situ); (embryonic stage 14, RNA in situ); 2 more
- Cht2: (embryonic stage 16, RNA in situ); (embryonic stage 13, RNA in situ); 2 more
- CG8788: (embryonic stage 14, RNA in situ); (embryonic stage 16, RNA in situ); 2 more
- Abd-B: (embryonic stage 14, RNA in situ); (embryonic stage 15, RNA in situ); 2 more
- gcm: (embryonic stage 13, RNA in situ); (embryonic stage 16, RNA in situ); 2 more
- CG8249 (uncharacterized protein): (embryonic stage 13, RNA in situ); (embryonic stage 14, RNA in situ); 2 more
- Tsf2 (Transferrin 2): (embryonic stage 15, RNA in situ); (embryonic stage 13, RNA in situ); 2 more
- foxo: (embryonic stage 14, RNA in situ); (embryonic stage 16, RNA in situ); 2 more
- Rx: (embryonic stage 16, RNA in situ); (embryonic stage 13, RNA in situ); 2 more
- CG11437: (embryonic stage 13, RNA in situ); (embryonic stage 14, RNA in situ); 2 more
- Atet: (embryonic stage 13, RNA in situ); (embryonic stage 15, RNA in situ); 2 more
- Tpc1: (embryonic stage 14, RNA in situ); (embryonic stage 15, RNA in situ); 2 more
- kune: (embryonic stage 16, RNA in situ); (embryonic stage 15, RNA in situ); 2 more
- Ppa: (embryonic stage 16, RNA in situ); (embryonic stage 13, RNA in situ); 2 more
- smal: (embryonic stage 13, RNA in situ); (embryonic stage 15, RNA in situ); 2 more
- sano: (embryonic stage 16, RNA in situ); (embryonic stage 13, RNA in situ); 2 more
- slp1: (embryonic stage 15, RNA in situ); (embryonic stage 13, RNA in situ); 2 more
- CG10591: (embryonic stage 16, RNA in situ); (embryonic stage 15, RNA in situ); 2 more
- Doc2: (embryonic stage 15, RNA in situ); (embryonic stage 16, RNA in situ); 2 more
- CG9338: (embryonic stage 13, RNA in situ); (embryonic stage 15, RNA in situ); 2 more
- CG4914: (embryonic stage 15, RNA in situ); (embryonic stage 16, RNA in situ); 2 more
- CG13705: (embryonic stage 15, RNA in situ); (embryonic stage 16, RNA in situ); 2 more
- Gfat1: (embryonic stage 14, RNA in situ); (embryonic stage 13, RNA in situ); 2 more
- Sarm (Sterile alpha and Armadillo motif): (embryonic stage 14, RNA in situ); (embryonic stage 15, RNA in situ); 2 more
- wrm1: (embryonic stage 15, RNA in situ); (embryonic stage 16, RNA in situ); 2 more
- Gfat2: (embryonic stage 16, RNA in situ); (embryonic stage 14, RNA in situ); 2 more
- CG9184: (embryonic stage 14, RNA in situ); (embryonic stage 16, RNA in situ); 2 more
- Alp9 (Alkaline phosphatase 9): (embryonic stage 16, RNA in situ); (embryonic stage 15, RNA in situ); 2 more
- Pef: (embryonic stage 14, RNA in situ); (embryonic stage 13, RNA in situ); 2 more
- CG12384: (embryonic stage 16, RNA in situ); (embryonic stage 13, RNA in situ); 2 more
- CG8547: (embryonic stage 16, RNA in situ); (embryonic stage 14, RNA in situ); 2 more
- slf: (embryonic stage 14, RNA in situ); (embryonic stage 15, RNA in situ); 2 more
- PTPMT1 (Protein tyrosine phosphatase, mitochondrial 1): (embryonic stage 15, RNA in situ); (embryonic stage 14, RNA in situ); 2 more
- CG11275 (uncharacterized protein): (embryonic stage 16, RNA in situ); (embryonic stage 13, RNA in situ); 2 more
- Kr-h1: (embryonic stage 14, RNA in situ); (embryonic stage 13, RNA in situ); 2 more
- tn: (embryonic stage 15, RNA in situ); (embryonic stage 16, RNA in situ); 2 more
- Spn88Ea (Serpin 88Ea): (embryonic stage 16, immunohistochemistry) PMID:18956323; (embryonic stage 13, RNA in situ); 4 more
- Flo1: (embryonic stage 14, RNA in situ); (embryonic stage 13, RNA in situ); 2 more
- rau: (embryonic stage 15, RNA in situ); (embryonic stage 13, RNA in situ); 2 more
- TTLL15: (embryonic stage 15, RNA in situ); (embryonic stage 14, RNA in situ); 2 more
- Pdi: (embryonic stage 13, RNA in situ); (embryonic stage 15, RNA in situ); 2 more
- PGRP-LC: (embryonic stage 13, RNA in situ); (embryonic stage 15, RNA in situ); 2 more
- Sec61alpha: (embryonic stage 13, RNA in situ); (embryonic stage 16, RNA in situ); 2 more
- TM9SF2: (embryonic stage 14, RNA in situ); (embryonic stage 15, RNA in situ); 2 more
- Srp68: (embryonic stage 15, RNA in situ); (embryonic stage 14, RNA in situ); 2 more
- CG15211: (embryonic stage 13, RNA in situ); (embryonic stage 16, RNA in situ); 2 more
- TwdlG: (embryonic stage 13, RNA in situ); (embryonic stage 14, RNA in situ); 2 more
- mab-21: (embryonic stage 14, RNA in situ); (embryonic stage 15, RNA in situ); 2 more
- Dus2: (embryonic stage 15, RNA in situ); (embryonic stage 13, RNA in situ); 2 more
- CG12017: (embryonic stage 16, RNA in situ); (embryonic stage 14, RNA in situ); 2 more
- Tm1: (embryonic stage 14, RNA in situ); (embryonic stage 16, RNA in situ); 2 more
- CG31088: (embryonic stage 16, RNA in situ); (embryonic stage 13, RNA in situ); 2 more
- Lmpt: (embryonic stage 16, RNA in situ); (embryonic stage 15, RNA in situ); 2 more
- wg: (embryonic stage 13, RNA in situ); (embryonic stage 15, RNA in situ); 2 more
- sau: (embryonic stage 13, RNA in situ); (embryonic stage 16, RNA in situ); 2 more
- Mad (Mothers against dpp): (embryonic stage 13, immunohistochemistry) PMID:18816840
- yellow-b: (embryonic stage 16, RNA in situ); (embryonic stage 14, RNA in situ); 2 more
- sha (shavenoid): (embryonic stage 15, RNA in situ); (embryonic stage 16, RNA in situ); 2 more
- RhoGAP18B: (embryonic stage 16, RNA in situ); (embryonic stage 15, RNA in situ); 2 more
- Cog4: (embryonic stage 15, RNA in situ); (embryonic stage 14, RNA in situ); 2 more
- Inx3: (embryonic stage 13, RNA in situ); (embryonic stage 16, RNA in situ); 2 more
- CG1273: (embryonic stage 15, RNA in situ); (embryonic stage 16, RNA in situ); 2 more
- mthl5: (embryonic stage 15, RNA in situ); (embryonic stage 16, RNA in situ); 2 more
- Cad96Ca: (embryonic stage 13, RNA in situ); (embryonic stage 14, RNA in situ); 2 more
- trol (terribly reduced optic lobes): (embryonic stage 14, RNA in situ); (embryonic stage 15, RNA in situ); 2 more
- sala: (embryonic stage 14, RNA in situ); (embryonic stage 16, RNA in situ); 2 more
- CG43980 (uncharacterized protein): (embryonic stage 13, RNA in situ); (embryonic stage 15, RNA in situ); 2 more
- Osi2: (embryonic stage 16, RNA in situ); (embryonic stage 14, RNA in situ); 2 more
- CG2962: (embryonic stage 16, RNA in situ); (embryonic stage 13, RNA in situ); 2 more
- Sdc: (embryonic stage 14, RNA in situ); (embryonic stage 15, RNA in situ); 2 more
- Faa: (embryonic stage 15, RNA in situ); (embryonic stage 14, RNA in situ); 2 more
- Pif1A: (embryonic stage 13, RNA in situ); (embryonic stage 15, RNA in situ); 2 more
- Cda4: (embryonic stage 13, RNA in situ); (embryonic stage 14, RNA in situ); 2 more
- Prps: (embryonic stage 15, RNA in situ); (embryonic stage 14, RNA in situ); 2 more
- Ugt36D1: (embryonic stage 15, RNA in situ); (embryonic stage 13, RNA in situ); 2 more
- BicD: (embryonic stage 14, RNA in situ); (embryonic stage 16, RNA in situ); 2 more
- CG32694: (embryonic stage 16, RNA in situ); (embryonic stage 14, RNA in situ); 2 more
- CG4666: (embryonic stage 13, RNA in situ); (embryonic stage 16, RNA in situ); 2 more
- CG6847: (embryonic stage 13, RNA in situ); (embryonic stage 15, RNA in situ); 2 more
- ush: (embryonic stage 13, RNA in situ); (embryonic stage 16, RNA in situ); 2 more
- CG31145: (embryonic stage 13, RNA in situ); (embryonic stage 15, RNA in situ); 2 more
- B-H2: (embryonic stage 14, RNA in situ); (embryonic stage 16, RNA in situ); 2 more
- Tsp96F: (embryonic stage 13, RNA in situ); (embryonic stage 14, RNA in situ); 2 more
- Cyp301a1: (embryonic stage 16, RNA in situ); (embryonic stage 13, RNA in situ); 2 more
- Slh (SLY-1 homologous): (embryonic stage 14, RNA in situ); (embryonic stage 13, RNA in situ); 2 more
- sinu: (embryonic stage 15, RNA in situ); (embryonic stage 13, RNA in situ); 2 more
- CG16786: (embryonic stage 13, RNA in situ); (embryonic stage 16, RNA in situ); 2 more
- Tb: (embryonic stage 14, RNA in situ); (embryonic stage 16, RNA in situ); 2 more
- serp: (embryonic stage 16, RNA in situ); (embryonic stage 15, RNA in situ); 2 more
- ine: (embryonic stage 13, RNA in situ); (embryonic stage 16, RNA in situ); 2 more
- CG2162: (embryonic stage 15, RNA in situ); (embryonic stage 13, RNA in situ); 2 more
- Orcokinin: (embryonic stage 15, RNA in situ); (embryonic stage 16, RNA in situ); 2 more
- gce: (embryonic stage 16, RNA in situ); (embryonic stage 15, RNA in situ); 2 more
- Hat1: (embryonic stage 14, RNA in situ); (embryonic stage 13, RNA in situ); 2 more
- Pgant1: (embryonic stage 15, RNA in situ); (embryonic stage 14, RNA in situ); 2 more
- CG2812: (embryonic stage 13, RNA in situ); (embryonic stage 14, RNA in situ); 2 more
- shg: (embryonic stage 13, RNA in situ); (embryonic stage 15, RNA in situ); 2 more
- zld (zelda): (embryonic stage 15, RNA in situ); (embryonic stage 16, RNA in situ); 2 more
- numb: (embryonic stage 14, RNA in situ); (embryonic stage 16, RNA in situ); 2 more
- CG14598: (embryonic stage 13, RNA in situ); (embryonic stage 15, RNA in situ); 2 more
- Jhbp2: (embryonic stage 14, RNA in situ); (embryonic stage 13, RNA in situ); 2 more
- cyr: (embryonic stage 13, RNA in situ); (embryonic stage 14, RNA in situ); 2 more
- SrpRalpha: (embryonic stage 16, RNA in situ); (embryonic stage 14, RNA in situ); 2 more
- yip2: (embryonic stage 14, RNA in situ); (embryonic stage 16, RNA in situ); 2 more
- TwdlM: (embryonic stage 15, RNA in situ); (embryonic stage 13, RNA in situ); 2 more
- CG45065: (embryonic stage 13, RNA in situ); (embryonic stage 14, RNA in situ); 2 more
- WASp: (embryonic stage 15, RNA in situ); (embryonic stage 16, RNA in situ); 2 more
- how: (embryonic stage 14, RNA in situ); (embryonic stage 15, RNA in situ); 2 more
- Mmp1: (embryonic stage 14, RNA in situ); (embryonic stage 13, RNA in situ); 2 more
- CG3842: (embryonic stage 14, RNA in situ); (embryonic stage 16, RNA in situ); 2 more
- CG3625: (embryonic stage 15, RNA in situ); (embryonic stage 16, RNA in situ); 2 more
- CG17646 (uncharacterized protein): (embryonic stage 16, RNA in situ); (embryonic stage 15, RNA in situ); 2 more
- Vajk2: (embryonic stage 14, RNA in situ); (embryonic stage 13, RNA in situ); 2 more
- salm: (embryonic stage 13, RNA in situ); (embryonic stage 14, RNA in situ); 2 more
- pnt: (embryonic stage 13, RNA in situ); (embryonic stage 15, RNA in situ); 2 more
- Hmgs: (embryonic stage 16, RNA in situ); (embryonic stage 15, RNA in situ); 2 more
- CG43861: (embryonic stage 13, RNA in situ); (embryonic stage 15, RNA in situ); 2 more
- CG16798: (embryonic stage 13, RNA in situ); (embryonic stage 16, RNA in situ); 2 more
- CG11380: (embryonic stage 16, RNA in situ); (embryonic stage 15, RNA in situ); 2 more
- Acp65Aa: (embryonic stage 15, RNA in situ); (embryonic stage 16, RNA in situ); 2 more
- CG6055: (embryonic stage 15, RNA in situ); (embryonic stage 14, RNA in situ); 2 more
- CG6118: (embryonic stage 14, RNA in situ); (embryonic stage 16, RNA in situ); 2 more
- Uba5: (embryonic stage 14, RNA in situ); (embryonic stage 13, RNA in situ); 2 more
- CG14636: (embryonic stage 15, RNA in situ); (embryonic stage 14, RNA in situ); 2 more
- cora (coracle): (embryonic stage 16, RNA in situ); (embryonic stage 14, RNA in situ); 2 more
- CG12581: (embryonic stage 16, RNA in situ); (embryonic stage 14, RNA in situ); 2 more
- CG42748: (embryonic stage 16, RNA in situ); (embryonic stage 13, RNA in situ); 2 more
- siz: (embryonic stage 14, RNA in situ); (embryonic stage 16, RNA in situ); 2 more
- frm: (embryonic stage 14, RNA in situ); (embryonic stage 15, RNA in situ); 2 more
- drm: (embryonic stage 16, RNA in situ); (embryonic stage 13, RNA in situ); 2 more
- Pgant7 (Polypeptide N-Acetylgalactosaminyltransferase 7): (embryonic stage 15, RNA in situ); (embryonic stage 13, RNA in situ); 2 more
- CG9083: (embryonic stage 13, RNA in situ); (embryonic stage 15, RNA in situ); 2 more
- Sar1: (embryonic stage 14, RNA in situ); (embryonic stage 16, RNA in situ); 2 more
- snu: (embryonic stage 14, RNA in situ); (embryonic stage 13, RNA in situ); 2 more
- ple: (embryonic stage 16, RNA in situ); (embryonic stage 15, RNA in situ); 2 more
- mld: (embryonic stage 14, RNA in situ); (embryonic stage 13, RNA in situ); 2 more
- trbd: (embryonic stage 13, RNA in situ); (embryonic stage 16, RNA in situ); 2 more
- crok: (embryonic stage 14, RNA in situ); (embryonic stage 13, RNA in situ); 2 more
- CG9628: (embryonic stage 13, RNA in situ); (embryonic stage 14, RNA in situ); 2 more
- Alh: (embryonic stage 15, RNA in situ); (embryonic stage 13, RNA in situ); 2 more
- Doc1: (embryonic stage 16, RNA in situ); (embryonic stage 13, RNA in situ); 2 more
- RhoBTB: (embryonic stage 13, RNA in situ); (embryonic stage 16, RNA in situ); 2 more
- CG11438: (embryonic stage 14, RNA in situ); (embryonic stage 13, RNA in situ); 2 more
- Papss: (embryonic stage 15, RNA in situ); (embryonic stage 13, RNA in situ); 2 more
- Ufc1: (embryonic stage 15, RNA in situ); (embryonic stage 16, RNA in situ); 2 more
- Sema2a: (embryonic stage 15, RNA in situ); (embryonic stage 13, RNA in situ); 2 more
- Osi12: (embryonic stage 16, RNA in situ); (embryonic stage 14, RNA in situ); 2 more
- rdo: (embryonic stage 15, RNA in situ); (embryonic stage 13, RNA in situ); 2 more
- CG8034: (embryonic stage 15, RNA in situ); (embryonic stage 16, RNA in situ); 2 more
- CG6739: (embryonic stage 16, RNA in situ); (embryonic stage 13, RNA in situ); 2 more
- obst-A: (embryonic stage 16, RNA in situ); (embryonic stage 15, RNA in situ); 2 more
- rols: (embryonic stage 14, RNA in situ); (embryonic stage 16, RNA in situ); 2 more
- CG5002: (embryonic stage 15, RNA in situ); (embryonic stage 14, RNA in situ); 2 more
- CG15212: (embryonic stage 13, RNA in situ); (embryonic stage 16, RNA in situ); 2 more
- Gp93: (embryonic stage 15, RNA in situ); (embryonic stage 16, RNA in situ); 2 more
- Men: (embryonic stage 13, RNA in situ); (embryonic stage 16, RNA in situ); 2 more
- dsx-c73A (doublesex cognate 73A): (embryonic stage 16, RNA in situ); (embryonic stage 13, RNA in situ); 2 more
- CG1441: (embryonic stage 14, RNA in situ); (embryonic stage 13, RNA in situ); 2 more
- Hexo1: (embryonic stage 13, RNA in situ); (embryonic stage 15, RNA in situ); 2 more
- mwh: (embryonic stage 14, RNA in situ); (embryonic stage 16, RNA in situ); 2 more
- tsh: (embryonic stage 15, RNA in situ); (embryonic stage 16, RNA in situ); 2 more

Further genes annotated to more specific terms (20):
- Ack (Activated Cdc42 kinase)
- apt (apontic)
- babos (babos)
- beat-IIa (beaten path IIa)
- CG1146 (uncharacterized protein)
- CG4199 (uncharacterized protein)
- Chc (Clathrin heavy chain)
- dlg1 (discs large 1)
- dpp (decapentaplegic)
- dysf (dysfusion)
- ena (enabled)
- Jra (Jun-related antigen)
- kay (kayak)
- Pkn (Protein kinase N)
- pros (prospero)
- ptc (patched)
- Pvf2 (PDGF- and VEGF-related factor 2)
- trio (trio)
- Zasp52 (Z band alternatively spliced PDZ-motif protein 52)
- zfh1 (Zn finger homeodomain 1)
